Organism: Caenorhabditis elegans
Source: Gene Ontology annotations
Aspect: biological process
Evidence codes: IBA biological aspect of ancestor

Genes annotated directly (1):
- R107.2 (ATP-dependent (S)-NAD(P)H-hydrate dehydratase): involved in, IBA

GO term: metabolite repair
A cellular process that, through single- or multi-step enzymatic reactions, repairs useless or toxic endogenous compounds, formed as by-products of primary metabolism, by converting them into useful metabolites.
Identifier: GO:0110051
Parent terms: is a metabolic process
